personality traits
Homo sapiens, Harmonizome dataset GAD Gene-Disease Associations

Association: gene-disease associations curated from genetic association studies
Measurement: genetic association by data aggregation from genome-wide association and other genetic association studies

Genes (13):
MAOA, HTR6, BDNF, SLC6A4, TH, GPX1, APOE, TFAP2B, XBP1, COMT, HTR2C, DRD4, HTR2A
